SMC6 (Homo sapiens): relations recorded in curated interaction databases

SMC6 interacts with ALK (IntAct/BioGRID) [PMID 14968112]; ASCC1 (IntAct/BioGRID) [PMID 26496610]; B3GLCT (IntAct/BioGRID) [PMID 26496610]; BIRC3 (BioGRID) [PMID 30948266]; BRCA1 (IntAct/BioGRID) [PMID 29656893]; BRD4 (BioGRID) [PMID 32416067]; BTF3 (IntAct/BioGRID) [PMID 26496610]; CCDC174 (IntAct/BioGRID) [PMID 26496610]; CEPT1 (IntAct/BioGRID) [PMID 26496610]; CUL4A (BioGRID) [PMID 32235678]; DCPS (BioGRID) [PMID 29478914]; DGCR8 (IntAct/BioGRID) [PMID 26496610]; DHRS2 (IntAct/BioGRID) [PMID 30021884]; EID3 (IntAct/BioGRID) [PMID 18086888, 26186194, 28514442, 32389690, 33961781]; ELP3 (IntAct/BioGRID) [PMID 26496610]; ERH (BioGRID) [PMID 33961781]; ESCO1 (IntAct/BioGRID) [PMID 26496610]; GPN3 (IntAct/BioGRID) [PMID 26496610]; H3-3A (BioGRID) [PMID 36089195]; H3-3B (BioGRID) [PMID 36089195]; H3C1 (IntAct/BioGRID) [PMID 25281560, 36089195]; H3C10 (IntAct/BioGRID) [PMID 25281560, 36089195]; H3C11 (IntAct/BioGRID) [PMID 25281560, 36089195]; H3C12 (IntAct/BioGRID) [PMID 25281560, 36089195]; H3C2 (IntAct/BioGRID) [PMID 25281560, 36089195].
SMC6 interacts with H3C3 (IntAct/BioGRID) [PMID 25281560, 36089195]; H3C4 (IntAct/BioGRID) [PMID 25281560, 36089195]; H3C6 (IntAct/BioGRID) [PMID 25281560, 36089195]; H3C7 (IntAct/BioGRID) [PMID 25281560, 36089195]; H3C8 (IntAct/BioGRID) [PMID 25281560, 36089195]; HEATR1 (IntAct/BioGRID) [PMID 26496610]; HEXB (IntAct/BioGRID) [PMID 26496610]; HNRNPD (IntAct/BioGRID) [PMID 30021884]; HPS5 (IntAct/BioGRID) [PMID 26496610]; HSF1 (IntAct/BioGRID) [PMID 27173435]; IFT25 (IntAct/BioGRID) [PMID 27173435]; IFT27 (IntAct/BioGRID) [PMID 27173435]; IFT88 (IntAct/BioGRID) [PMID 26496610]; IGHMBP2 (IntAct/BioGRID) [PMID 26496610]; KIF1B (IntAct/BioGRID) [PMID 26496610]; KLC2 (IntAct/BioGRID) [PMID 26496610]; LAMA2 (IntAct/BioGRID) [PMID 26496610]; MAK16 (IntAct/BioGRID) [PMID 26496610]; MDC1 (IntAct/BioGRID) [PMID 29656893]; MKI67 (IntAct/BioGRID) [PMID 26496610]; MYC (IntAct) [PMID 21150319]; NCKIPSD (IntAct/BioGRID) [PMID 26496610]; NPM1 (IntAct) [PMID 14968112]; NSMCE1 (IntAct/BioGRID) [PMID 14701739, 18086888, 26186194, 26344197, 26496610, 28514442 and 2 more]; NSMCE2 (IntAct/BioGRID) [PMID 18086888, 22751501, 26344197, 26496610, 33961781].
SMC6 interacts with NSMCE3 (IntAct/BioGRID) [PMID 18086888, 26344197, 26496610, 27427983, 29225034, 32389690 and 1 more]; NSMCE4A (IntAct/BioGRID) [PMID 18086888, 26186194, 26496610, 28514442, 33961781]; NTRK1 (BioGRID) [PMID 25921289]; PJA1 (IntAct/BioGRID) [PMID 28514442, 30185588, 33961781]; PLEKHA4 (BioGRID) [PMID 31091453]; PLXNA3 (IntAct/BioGRID) [PMID 26496610]; PML (BioGRID) [PMID 17589526]; PRDX3 (IntAct/BioGRID) [PMID 26496610]; PWWP3A (IntAct/BioGRID) [PMID 26496610, 28514442, 33961781]; RAD18 (IntAct/BioGRID) [PMID 26496610]; RNF4 (BioGRID) [PMID 29180619]; SAR1B (BioGRID) [PMID 35844135]; SCARB2 (IntAct/BioGRID) [PMID 26496610]; SIMC1 (IntAct/BioGRID) [PMID 33961781, 36373674]; SLF1 (IntAct/BioGRID) [PMID 26496610]; SLF2 (IntAct/BioGRID) [PMID 26496610, 32389690, 33961781]; SMARCA5 (IntAct/BioGRID) [PMID 30021884]; SMC5 (IntAct/BioGRID) [PMID 11408570, 15601840, 18086888, 26344197, 26496610, 32389690 and 2 more]; STAU1 (BioGRID) [PMID 36232890]; STN1 (IntAct/BioGRID) [PMID 26186194, 28514442, 33961781]; TERF2 (BioGRID) [PMID 17589526]; TIMELESS (BioGRID) [PMID 21573113]; TIPARP (BioGRID) [PMID 35439318]; TMEM126A (IntAct/BioGRID) [PMID 26496610]; TMEM165 (IntAct/BioGRID) [PMID 26496610].
SMC6 interacts with TNIK (IntAct) [PMID 31413325]; TP53 (IntAct) [PMID 34591642]; TP53BP1 (IntAct/BioGRID) [PMID 26496610, 29656893]; TRIM67 (BioGRID) [PMID 36215168]; TSPYL6 (IntAct/BioGRID) [PMID 28514442, 33961781]; TTC19 (IntAct/BioGRID) [PMID 26496610]; TTC3 (IntAct/BioGRID) [PMID 26496610]; TUFT1 (IntAct/BioGRID) [PMID 26186194, 28514442, 33961781]; ZBED6 (IntAct/BioGRID) [PMID 26496610]; ZFP36L2 (IntAct/BioGRID) [PMID 26496610]; ZNF597 (IntAct/BioGRID) [PMID 26186194, 28514442, 33961781]; ZRANB1 (BioGRID) [PMID 35944360].
SMC6 is in a complex with EID3 (IntAct) [PMID 14681455, 27427983, 32389690]; NSMCE1 (IntAct) [PMID 14681455, 27427983, 32389690]; NSMCE2 (IntAct) [PMID 14681455, 27427983, 32389690]; NSMCE3 (IntAct) [PMID 14681455, 27427983, 32389690]; NSMCE4A (IntAct) [PMID 14681455, 27427983, 32389690]; SLF1 (IntAct) [PMID 14681455, 27427983, 32389690]; SLF2 (IntAct) [PMID 14681455, 27427983, 32389690]; SMC5 (IntAct) [PMID 14681455, 27427983, 32389690].